# FASTING GLUCOSE

Organism: Homo sapiens
Source: Enrichr library GWAS Catalog 2025
Set type: genes mapped to variants associated with a trait
Resource: https://www.ebi.ac.uk/gwas

Genes (120):
- RTN4 (reticulon 4)
- LMO1 (LIM domain only 1)
- DNLZ (DNL-type zinc finger)
- RREB1 (ras responsive element binding protein 1)
- DGAT1 (diacylglycerol O-acyltransferase 1)
- STYXL1 (serine/threonine/tyrosine interacting like 1)
- MAN1A1 (mannosidase alpha class 1A member 1)
- CTNNBL1 (catenin beta like 1)
- PDE6C (phosphodiesterase 6C)
- GLIS3 (GLIS family zinc finger 3)
- SLC24A2 (solute carrier family 24 member 2)
- DCBLD1 (discoidin, CUB and LCCL domain containing 1)
- CCNH (cyclin H)
- TAF4 (TATA-box binding protein associated factor 4)
- NRBF2 (nuclear receptor binding factor 2)
- KDM2B (lysine demethylase 2B)
- INS-IGF2 (INS-IGF2 readthrough)
- AGO1 (argonaute RISC component 1)
- ETS1 (ETS proto-oncogene 1, transcription factor)
- FBLL1 (fibrillarin like rRNA 2'-O-methyltransferase 1)
- IGF2BP2 (insulin like growth factor 2 mRNA binding protein 2)
- QPCTL (glutaminyl-peptide cyclotransferase like)
- DGKB (diacylglycerol kinase beta)
- G6PC2 (glucose-6-phosphatase catalytic subunit 2)
- TMEM161B (transmembrane protein 161B)
- RFX6 (regulatory factor X6)
- HDAC9 (histone deacetylase 9)
- CCSER1 (coiled-coil serine rich protein 1)
- BABAM2 (BRISC and BRCA1 A complex member 2)
- THADA (THADA armadillo repeat containing)
- NUFIP2 (nuclear FMR1 interacting protein 2)
- ZMIZ2 (zinc finger MIZ-type containing 2)
- RPL7 (ribosomal protein L7)
- PPFIBP2 (PPFIB scaffold protein 2)
- HMG20A (high mobility group 20A)
- TPD52 (tumor protein D52)
- ARHGAP1 (Rho GTPase activating protein 1)
- ELP1 (elongator acetyltransferase complex subunit 1)
- FADS2 (fatty acid desaturase 2)
- PIK3C2G (phosphatidylinositol-4-phosphate 3-kinase catalytic subunit type 2 gamma)
- TP53INP1 (tumor protein p53 inducible nuclear protein 1)
- MTMR3 (myotubularin related protein 3)
- ATP9B (ATPase phospholipid transporting 9B)
- ZHX3 (zinc fingers and homeoboxes 3)
- INS (insulin)
- KL (klotho)
- RGS17 (regulator of G protein signaling 17)
- MED9 (mediator complex subunit 9)
- PARVG (parvin gamma)
- RTN4RL1 (reticulon 4 receptor like 1)
- MTNR1B (melatonin receptor 1B)
- WARS1 (tryptophanyl-tRNA synthetase 1)
- CARD14 (caspase recruitment domain family member 14)
- ZBTB38 (zinc finger and BTB domain containing 38)
- AGMO (alkylglycerol monooxygenase)
- CRY2 (cryptochrome circadian regulator 2)
- LYRM7 (LYR motif containing 7)
- FOXA2 (forkhead box A2)
- DPYSL5 (dihydropyrimidinase like 5)
- GLS2 (glutaminase 2)
- EFCAB13 (EF-hand calcium binding domain 13)
- EML6 (EMAP like 6)
- PCSK1 (proprotein convertase subtilisin/kexin type 1)
- CAMK2B (calcium/calmodulin dependent protein kinase II beta)
- IGF1R (insulin like growth factor 1 receptor)
- LMAN1L (lectin, mannose binding 1 like)
- GCKR (glucokinase regulator)
- CDC42SE2 (CDC42 small effector 2)
- SLC30A8 (solute carrier family 30 member 8)
- MAEA (macrophage erythroblast attacher, E3 ubiquitin ligase)
- SLC8A1 (solute carrier family 8 member A1)
- MAPK8IP1 (mitogen-activated protein kinase 8 interacting protein 1)
- DPH6 (diphthamine biosynthesis 6)
- FLRT2 (fibronectin leucine rich transmembrane protein 2)
- WNK2 (WNK lysine deficient protein kinase 2)
- ACSL1 (acyl-CoA synthetase long chain family member 1)
- FOXN3 (forkhead box N3)
- PRDM11 (PR/SET domain 11)
- PTGDR (prostaglandin D2 receptor)
- TCF7L2 (transcription factor 7 like 2)
- ARNT (aryl hydrocarbon receptor nuclear translocator)
- PLCB1 (phospholipase C beta 1)
- C2CD4A (C2 calcium dependent domain containing 4A)
- GRB10 (growth factor receptor bound protein 10)
- MADD (MAP kinase activating death domain)
- GBA3 (glucosylceramidase beta 3 (gene/pseudogene))
- ABO (ABO, alpha 1-3-N-acetylgalactosaminyltransferase and alpha 1-3-galactosyltransferase)
- FOLH1 (folate hydrolase 1)
- ARAP1 (ArfGAP with RhoGAP domain, ankyrin repeat and PH domain 1)
- INHBC (inhibin subunit beta C)
- CLHC1 (clathrin heavy chain linker domain containing 1)
- GAD2 (glutamate decarboxylase 2)
- ACTN4 (actinin alpha 4)
- SPC25 (SPC25 component of NDC80 kinetochore complex)
- JAZF1 (JAZF zinc finger 1)
- KIF6 (kinesin family member 6)
- ADCY9 (adenylate cyclase 9)
- ADRA2A (adrenoceptor alpha 2A)
- OR4S1 (olfactory receptor family 4 subfamily S member 1)
- GCK (glucokinase)
- CBLN1 (cerebellin 1 precursor)
- CDKAL1 (CDKAL1 threonylcarbamoyladenosine tRNA methylthiotransferase)
- ADCY5 (adenylate cyclase 5)
- TMEM45A (transmembrane protein 45A)
- FAM234A (family with sequence similarity 234 member A)
- CLCA4 (chloride channel accessory 4)
- SIX3 (SIX homeobox 3)
- SLC2A2 (solute carrier family 2 member 2)
- NFE2L1 (NFE2 like bZIP transcription factor 1)
- KCNQ1 (potassium voltage-gated channel subfamily Q member 1)
- GMDS (GDP-mannose 4,6-dehydratase)
- GLP1R (glucagon like peptide 1 receptor)
- FBRSL1 (fibrosin like 1)
- NFX1 (nuclear transcription factor, X-box binding 1)
- CDC14A (cell division cycle 14A)
- ABCB10 (ATP binding cassette subfamily B member 10)
- MBNL1 (muscleblind like splicing regulator 1)
- FGF12 (fibroblast growth factor 12)
- NLRP12 (NLR family pyrin domain containing 12)
- BSN (bassoon presynaptic cytomatrix protein)
